negative regulation of muscle cell differentiation (GO:0051148)
Mus musculus, miEAA, GO Annotations indirect mature

microRNAs (60):
mmu-let-7b-5p, mmu-miR-106a-5p, mmu-miR-1187, mmu-miR-1198-5p, mmu-miR-122-5p, mmu-miR-124-3p, mmu-miR-125b-5p, mmu-miR-129-5p, mmu-miR-141-3p, mmu-miR-15a-5p, mmu-miR-17-5p, mmu-miR-181a-5p, mmu-miR-1897-5p, mmu-miR-1936, mmu-miR-199a-3p, mmu-miR-200a-3p, mmu-miR-206-3p, mmu-miR-20a-5p, mmu-miR-24-3p, mmu-miR-26a-5p, mmu-miR-27a-3p, mmu-miR-30a-5p, mmu-miR-30c-5p, mmu-miR-324-3p, mmu-miR-340-5p,
mmu-miR-344d-3p, mmu-miR-344e-3p, mmu-miR-362-5p, mmu-miR-370-3p, mmu-miR-378b, mmu-miR-410-3p, mmu-miR-425-5p, mmu-miR-448-3p, mmu-miR-466a-5p, mmu-miR-466d-5p, mmu-miR-466e-5p, mmu-miR-466f-3p, mmu-miR-466h-5p, mmu-miR-466i-5p, mmu-miR-466j, mmu-miR-466k, mmu-miR-466l-3p, mmu-miR-466l-5p, mmu-miR-466m-5p, mmu-miR-466n-5p, mmu-miR-466p-5p, mmu-miR-467f, mmu-miR-501-5p, mmu-miR-503-5p, mmu-miR-511-3p,
mmu-miR-541-5p, mmu-miR-590-3p, mmu-miR-615-5p, mmu-miR-669f-3p, mmu-miR-669i, mmu-miR-669j, mmu-miR-669m-5p, mmu-miR-687, mmu-miR-9-5p, mmu-miR-93-5p
